Organism: Mus musculus
Source: Enrichr library Allen Brain Atlas
Set type: genes expressed above or below the brain average in a brain structure
Resource: http://www.brain-map.org/

Up-regulated or higher (300):
Abcc12, Abo, Ackr5, Acyp1, Adamts1, Adcy7, Adrb2, Ahnak, Aif1l, Akr1b10, Aldh1a1, Aldh1l2, Alg9, Amhr2, Angptl7, Ano1, Arg1, Arl14, Arrdc5, Arsk, Art4, Asf1a, Aspn, Awat2, Baiap2l1,
Bmp2, Bpifb6, Brf2, Btn2a2, C19ORF38, C2cd4a, C5ORF28, C6ORF211, Cabyr, Camsap1, Capn9, Cav1, Ccl19, Ccn1, Ccna1, Ccnb1, Ccnd3, Ccrl2, Cd200r1, Cd74, Cd79b, Cdc42ep5, Cdca7, Cfh, Cftr,
Chrm5, Chrnb3, Cldn19, Cln3, Col1a1, Cp, Cpxm2, Crabp2, Cripto, Cryba1, CSHL1, Ctps1, Cwc15, Cxcl12, Cxcl13, Cyp20a1, Cyp39a1, D2hgdh, Dctd, Ddo, Dera, Dhrs7c, Dppa4, Dusp19, Eaf2,
Ebf2, Efcab5, Efemp1, Elovl3, Emp3, En1, Enam, Eno4, Enox2, F13b, Fank1, Fbln1, Fbn1, Fbxl4, Fcgrt, Fcrl5, Fgf3, Fgfr4, Fgl2, Foxa1, Ftcd, G3bp1, Galnt5, Gbp6, Gfap,
Gjd3, Gnat2, Gnb1l, Golt1a, Gp6, Gpr142, Gpr65, Grin2d, Grn, Gucy2c, Gys2, Hesx1, Hgd, Hhat, Hmgcs2, Hoxc10, Hsf5, Htr3b, Htr6, Iapp, Icam1, Icam2, Icam4, Icos, Igf2,
Igsf6, Il13ra1, Il13ra2, Il1f10, Il1rl1, Il21, Ints9, Isl2, Itih2, Itln1, Kcnd3, KIAA1751, Kif16b, Klkb1, Krt14, Krt25, Lair1, Lamb2, Lap3, Lat, Lck, Ldoc1, Lix1, Lmbr1l, Lmo2,
LOC100129520, LOC81691, Lpar6, Lpo, Lrat, Lrfn3, Lrrc69, Lsm12, Lsm2, Lum, Lyzl4, Mageb16, Mageh1, Magt1, Marchf1, Matn1, Mfng, Mgp, Mmp9, Mrgprf, Pip, Mthfd2, Mtmr10, Muc13, Mustn1,
Myf5, Myl9, Mylk, Myoc, Nadsyn1, Nek5, Neurod4, Nkain4, Notch3, Nphp1, Nrap, Ntn1, Ntsr1, Nudcd2, Nudt1, Nup42, Odam, Opn1mw, Or2v2, Or52i2, Or5a1, P2rx3, P2ry10, P2ry2, Pabpc4,
Pabpc4l, Pafah2, Pah, Palld, Pard6a, Pax5, Peli2, Ggt1, Phospho2, Pign, Pik3c2a, Pla2g10, Plek2, Pnpla2, Pold2, Ppara, Prdm9, Prmt7, Prps1l1, Pts, Rad9b, Rasip1, Rccd1, Reg4, Retsat,
Rgr, Rhebl1, Rhod, Rnase13, Rnase4, Rubcnl, SAA2-SAA4, Sbno2, Sdc4, Sema4d, Serping1, Sft2d2, Sgk2, Sh2d1a, Shroom1, Slain2, Slc10a1, Slc10a4, Slc13a3, Slc22a12, Slc24a1, Slc25a24, Slc27a3, Slc5a2, Slc6a12,
Slc6a20b, Slc6a3, Smoc1, Spag1, Spata19, Spats1, Spem1, Spty2d1, Sstr1, Stab1, Styxl1, Sycn, Syde1, Sytl4, Tap2, Tesmin, Tespa1, Tgfb1i1, Tgfbr1, Thbd, Tlr7, Tmem132c, Tmem17, Tmem219, Tnfrsf17,
Tnk1, Trim68, Trp53i13, Tspo2, Tube1, Ube2g2, Ugt2a3, Unc13c, Ung, Upk3a, Upk3b, Vav1, Blm, Vtn, Vwa1, Vwce, Vwf, Wdpcp, Wnt3a, Zfp263, Zfp42, Zfyve19, Zic4, ZNF420, Zswim5

Down-regulated or lower (300):
Abhd14a, Abr, Acin1, Actr1a, Actr1b, Actr2, Adam15, Add2, Ahcyl1, Akap11, Aldoa, Amt, Ankrd52, Anks4b, Apbb1, Arhgef17, Ark2c, Arrb1, Atp1a1, Atp5pb, Atp6v1c1, Bcl11a, Bcl2l1, Bpnt2, Brwd1,
Bsdc1, Bysl, C11ORF58, C16ORF45, C19ORF68, C1galt1c1, C6ORF222, Ca11, Cadm1, Cadm3, Camk2b, Camkk2, Caskin1, Ccdc92, Ccdc97, Ccndbp1, Cct5, Cdc50a, Cdca8, Cfdp1, Chchd2, Chd2, Chmp2a, Clk2, Cltc,
Col27a1, Cops7a, Creld1, Cspp1, Dbn1, Dcaf8, Dctn1, Ddx55, Ddx6, Dip2c, Dlg5, Dlx3, Dnttip1, Dpy19l1, Drc10, Dscam, Dync2li1, Ebf1, Ecscr, Ehd2, Ehmt1, Eid2b, Eif2s2, Eif4a2, Eif4g3,
Eml1, Endou, Evx1, Exoc1, Faah, Fbxl19, Flna, Flot2, Fras1, Frmpd4, Garnl3, Gas2l3, Ggnbp2, Glg1, Gng3, Golga7b, Gpc1, Gpi1, Gpr19, Grb14, Greb1l, Gria3, Gria4, Grin1, Grip1,
Grm7, Hdlbp, Hgs, Hsph1, Huwe1, Imp3, Igf2r, Iglon5, Il1rapl1, Ipo5, Ipo9, Katnal2, Kbtbd11, Kcnab1, Kctd20, Kdm2a, Khsrp, Kifc2, Ldha, Lig3, Limk1, Lin7c, Lnpep, LOC728392, Luc7l2,
Maco1, Maged1, Map3k2, Map4k4, Map6d1, Pcm1, Mdga2, Med10, Mfsd12, Mga, Mical2, Midn, Mindy1, Morc3, Mphosph10, Msh6, Msl2, Mtmr3, Myo9b, Naca, Nav2, Ndrg4, Nktr, Nmnat2, Nop58,
Nsg1, Ntaq1, Ntf5, Nup153, Nup98, Odf2, Ophn1, Otof, P4htm, Pak1ip1, Pcdh7, Pdp1, Pex11b, Pgam1, Pgrmc2, Phc3, Phf3, Pik3cb, Pink1, Pak1, Pla2g5, Plbd2, Pmpca, Pnn, Polr2a,
Polr3b, Ppia, Ppic, Ppp1r2, Ppp1r37, Ppp3ca, Ppp3r1, Prdm10, Prepl, Prickle2, Prpf18, Prpf38b, Psma5, Psma6, Psmc2, Psmd8, Psme3ip1, Ptpn5, Ptprn, Qsox2, Rab11fip4, Rab6b, Rack1, Rad21, Ralgapb,
Rbfox1, Rbm15, Reln, Rev3l, Rgs4, Rhbdl3, Rhot1, Rnf112, Rnf19b, Rock1, Rpl13a, Rpl14, Rpl15, Rps2, Rps6ka2, Rtf1, Rtl5, Rtn3, Rxrg, Safb, Scap, Scrn1, Sdhb, Setd2, Sgcb,
Sh3rf1, Shank2, Sik3, Sirt4, Slc43a3, Slc4a3, Smad4, Smap2, Smchd1, Smg1, Smpd1, Snap47, Snapc2, Sncb, Snw1, Spen, Spock1, Spop, Sqle, Ssr4, Stk11, Stom, Stra8, Strap, Stx7,
Stxbp2, Stxbp5l, Sucla2, Sult4a1, Susd2, Synj2bp, Tapt1, Tbc1d9b, Tbcb, Tbk1, Tesk1, Timm13, Tk2, Tmem209, Tmem44, Tmod1, Tmx4, Tob1, Tomm34, Tpd52l2, Tpt1, Trio, Trub1, Tubgcp2, Tubgcp6,
Uba2, Ube2c, Ube2l3, Ube4b, Ubtf, Ubxn6, Upf3a, Urm1, Usp7, Utp18, Vdac1, Wdr33, Wnk2, Wnt8a, Ythdc1, Zfp365, Zfp445, Zfp451, Zfp628, Zfp771, Zfp804a, Zmym3, ZNF23, ZNF3, ZNF780A

Gene set: p1 part of the substantia nigra reticulata
